# response to singlet oxygen

Organism: Arabidopsis thaliana
Source: Gene Ontology annotations
Aspect: biological process
Evidence codes: IEP expression pattern; IGI genetic interaction; IMP mutant phenotype

Any process that results in a change in state or activity of a cell or an organism (in terms of movement, secretion, enzyme production, gene expression, etc.) as a result of a singlet oxygen stimulus. Singlet oxygen is a dioxygen (O2) molecule in which two 2p electrons have similar spin. Singlet oxygen is more highly reactive than the form in which these electrons are of opposite spin, and it is produced in mutant chloroplasts lacking carotenoids and by leukocytes during metabolic burst.

Genes annotated directly (5):
- AT3G28580 (P-loop containing nucleoside triphosphate hydrolases superfamily protein): involved in, IEP PMID:19449151
- BIP3 (Heat shock protein 70 (Hsp 70) family protein): acts upstream of or within, IMP PMID:31975462
- EDS1 (alpha/beta-Hydrolases superfamily protein): acts upstream of or within, IGI with FLU PMID:16790029
- MSRB7 (methionine sulfoxide reductase B7): acts upstream of or within, IEP PMID:17075038
- TPS04 (terpene synthase 04): acts upstream of or within, IEP PMID:17075038

Further genes annotated to more specific terms (8):
- AT3G02790 (zinc finger (C2H2 type) family protein)
- AT5G16470 (zinc finger (C2H2 type) family protein)
- AT3G23020 (Tetratricopeptide repeat (TPR)-like superfamily protein)
- EX1 (UvrB/UvrC domain protein (DUF3506))
- EMB93 (Mitochondrial transcription termination factor family protein)
- EX2 (UvrB/UvrC domain protein (DUF3506))
- CRY1 (cryptochrome 1)
- AT5G55580 (Mitochondrial transcription termination factor family protein)

Identifier: GO:0000304
Parent terms: is a response to reactive oxygen species
Child terms with annotated genes: cellular response to singlet oxygen (8)
